GATA6-AS
Homo sapiens, LncTarD

Negatively regulated targets (3):
- MIR205 (microRNA 205): Cervical cancer, cell proliferation(-);apoptosis process(+); PMID 33167959
- MIR421 (microRNA 421): Gallbladder cancer, transcriptional regulation, cell invasion(-);cell migration(-); PMID 31632058
- TUG1 (taurine up-regulated 1): Malignant glioma, cell proliferation(+);apoptosis process(-); PMID 31809214
